# dopaminergic synapse

Organism: Bos taurus
Source: Gene Ontology annotations
Aspect: cellular component
Evidence codes: IEA electronic annotation

A synapse that uses dopamine as a neurotransmitter.

Genes annotated directly: is active in, IEA (7):
NLGN2 FLOT1 CHRNA4 DRD2 SV2C CHRNA5 ADRA2A

Identifier: GO:0098691
Parent terms: is a synapse
